# resistance to chemicals: increased (hydroxyurea)

Organism: Candida albicans SC5314
Source: Candida Genome Database phenotype annotations

Genes whose perturbation gives this phenotype (3):
- NRM1 (Nrm1p): null, homozygous diploid, classical genetics PMID:22463761
- RAD18 (E3 ubiquitin-protein ligase): overexpression, homozygous diploid, classical genetics PMID:39573927
- RAD53 (serine/threonine/tyrosine protein kinase): overexpression, homozygous diploid, classical genetics PMID:41051314

Parent terms: is a resistance to chemicals: increased
